Potassium aggravated myotonia
Homo sapiens, Enrichr library Rare Diseases AutoRIF Gene Lists

Set type: genes associated with a disease
Resource: https://amp.pharm.mssm.edu/geneshot/

Genes (9):
- CA2 (carbonic anhydrase 2)
- CIC (capicua transcriptional repressor)
- CLC (Charcot-Leyden crystal galectin)
- CLCN1 (chloride voltage-gated channel 1)
- HP (haptoglobin)
- KY (kyphoscoliosis peptidase)
- NAV1 (neuron navigator 1)
- PAM (peptidylglycine alpha-amidating monooxygenase)
- SCN4A (sodium voltage-gated channel alpha subunit 4)
